# Erythropoietic Protoporphyria 1

Organism: Rattus norvegicus
Source: Rat Genome Database disease ontology annotations
Evidence codes: ISO sequence orthology

Erythropoietic protoporphyria-1 (EPP1) is an inborn error of porphyrin metabolism caused by decreased activity of the enzyme ferrochelatase (FECH), the terminal enzyme of the heme biosynthetic pathway, which catalyzes the insertion of iron into protoporphyrin to form heme. EPP is characterized clinically by photosensitivity to visible light commencing in childhood, and biochemically by elevated red cell protoporphyrin levels. EPP1 is caused by compound heterozygous or homozygous mutation in FECH on chromosome 18q21. The disorder most often results from inheritance of a null FECH allele in trans with a low-expression FECH mutation prevalent in some populations, resembling autosomal dominant inheritance with incomplete penetrance. (OMIM)

Genes annotated directly (2):
- Abcb6 (ATP binding cassette subfamily B member 6): ISO from ClinVar PMID:25741868
- Fech (ferrochelatase): ISO from OMIM; ISO from ClinVar PMID:10417624

Identifier: DOID:9004435
Synonyms: EPP1; FECH-RELATED CONDITION; FECH-RELATED DISORDERS
Parent terms: is a erythropoietic protoporphyria
